# sweet taste receptor activity

Organism: Canis lupus familiaris
Source: Gene Ontology annotations
Aspect: molecular function
Evidence codes: IBA biological aspect of ancestor; IEA electronic annotation

Combining with soluble sweet compounds to initiate a change in cell activity. These receptors are responsible for the sense of sweet taste.

Genes annotated directly (2):
- TAS1R2 (taste 1 receptor member 2): contributes to, IEA | enables, IEA
- TAS1R3 (taste 1 receptor member 3): contributes to, IBA; IEA | enables, IEA

Identifier: GO:0033041
Parent terms: is a taste receptor activity
